Gene set: nucleoside phosphate catabolic process
Species: Homo sapiens
Database: Harmonizome dataset GO Biological Process Annotations 2023
Description: The chemical reactions and pathways resulting in the breakdown of a nucleoside phosphate. (Gene Ontology, GO_1901292)
Link: http://amigo.geneontology.org/amigo/term/GO_1901292
Set type: biological process
Association: gene-biological process associations from curated gene annotations
Measurement: association by literature curation

Genes (12):
ENTPD6, ENTPD3, NUDT15, DCTPP1, ENPP3, SMPDL3A, ITPA, ENTPD5, ENTPD2, ENTPD8, ENTPD1, ENPP1
